Organism: Homo sapiens
Source: CellMarker 2.0
Tissue: Stomach
Condition: Gastric cancer

Marker genes (6):
- BLK (BLK proto-oncogene, Src family tyrosine kinase): experiment (PMID 32685004)
- MS4A1 (membrane spanning 4-domains A1): reported as CD20; experiment (PMID 32685004, 34296378)
- CD79B (CD79b molecule): experiment (PMID 32685004)
- CD79A (CD79a molecule): experiment (PMID 32685004)
- CD19 (CD19 molecule): experiment (PMID 32685004)
- BANK1 (B cell scaffold protein with ankyrin repeats 1): experiment (PMID 32685004)

Cell type: B cell, Stomach, Gastric cancer
Cell Ontology: CL:0000236
Papers: Nuclear MYH9-induced CTNNB1 transcription, targeted by staurosporin, promotes gastric cancer cell anoikis resistance and metastasis. Theranostics 2020 (PMID 32685004) | CircTMC5 promotes gastric cancer progression and metastasis by targeting miR-361-3p/RABL6. Gastric cancer : official journal of the International Gastric Cancer Association 2021 (PMID 34296378)
